MP_ABNORMAL_BILE_DUCT_PHYSIOLOGY
Mus musculus, MSigDB 2026.2.Mm, Mammalian Phenotype Ontology

any functional anomaly of the channels that secrete bile from the liver to the gall bladder and intestines

Exact source: MP:0003252

Members (26):
Pex2 Pkhd1 Stard10 Nr1h4 Map3k14 Atp8b1 Atxn2 P2ry13 Ada Abcb11 Abcg5 Pex1 Pkd1 Abcb4 Sox17 Sik3 Cyp8b1 Wwox Abcc12 Ahr Pkd2 Slc10a1 Pctp Arl3 Abcc2
Scp2
